# apical distal dendrite

Organism: Rattus norvegicus
Source: Gene Ontology annotations
Aspect: cellular component
Evidence codes: IDA direct assay

Any dendrite in a dendritic tree that emerges near the apical pole of a neuron, and which is farthest away from the neuronal cell body (the soma).

Genes annotated directly (1):
- Map2 (microtubule-associated protein 2): located in, IDA (part of hippocampal pyramidal neuron) PMID:3517689

Identifier: GO:0150014
Parent terms: is a apical dendrite; is a distal dendrite
